endocardial cushion development (GO:0003197)
Mus musculus, miEAA, GO Annotations indirect mature

microRNAs (43):
mmu-let-7b-5p, mmu-let-7e-5p, mmu-miR-106a-5p, mmu-miR-106b-5p, mmu-miR-124-3p, mmu-miR-139-5p, mmu-miR-145b, mmu-miR-146a-3p, mmu-miR-146a-5p, mmu-miR-146b-5p, mmu-miR-149-5p, mmu-miR-15a-5p, mmu-miR-17-5p, mmu-miR-1894-5p, mmu-miR-1912-3p, mmu-miR-1a-3p, mmu-miR-200b-3p, mmu-miR-20a-5p, mmu-miR-22-3p, mmu-miR-24-3p, mmu-miR-324-3p, mmu-miR-326-3p, mmu-miR-330-5p, mmu-miR-344d-3p, mmu-miR-344e-3p,
mmu-miR-3473c, mmu-miR-34a-3p, mmu-miR-34a-5p, mmu-miR-34b-3p, mmu-miR-34c-5p, mmu-miR-370-3p, mmu-miR-380-3p, mmu-miR-3971, mmu-miR-410-3p, mmu-miR-466d-5p, mmu-miR-466i-5p, mmu-miR-466k, mmu-miR-466l-5p, mmu-miR-541-5p, mmu-miR-760-5p, mmu-miR-7b-5p, mmu-miR-9-5p, mmu-miR-93-5p
